# CXXC1 (CXXC finger protein 1) (part 2 of 4)

Organism: Homo sapiens
Source: GTRD 20.06
Method: at least one ChIP-seq meta-cluster of the factor in the promoter, -1000 to +100 bp from the transcription start site

Bound genes, continued:
ENSG00000064489, ENSG00000100101, ENSG00000105793, ENSG00000111671, ENSG00000111780, ENSG00000111850, ENSG00000112541, ENSG00000115239, ENSG00000116957, ENSG00000120709, ENSG00000124224, ENSG00000124593, ENSG00000130703, ENSG00000133961, ENSG00000139323, ENSG00000140650, ENSG00000141979, ENSG00000144785, ENSG00000145075, ENSG00000145391, ENSG00000145979, ENSG00000148362, ENSG00000151327, ENSG00000154874, ENSG00000156273,
ENSG00000158169, ENSG00000158747, ENSG00000159216, ENSG00000163156, ENSG00000163602, ENSG00000164053, ENSG00000165121, ENSG00000166848, ENSG00000167774, ENSG00000168852, ENSG00000169084, ENSG00000169093, ENSG00000170919, ENSG00000171570, ENSG00000174840, ENSG00000176124, ENSG00000176700, ENSG00000176912, ENSG00000177822, ENSG00000178636, ENSG00000178882, ENSG00000180385, ENSG00000181135, ENSG00000181222, ENSG00000182057,
ENSG00000183308, ENSG00000186184, ENSG00000186301, ENSG00000186448, ENSG00000186854, ENSG00000188002, ENSG00000188223, ENSG00000196096, ENSG00000196295, ENSG00000196605, ENSG00000196741, ENSG00000196951, ENSG00000197536, ENSG00000197912, ENSG00000198948, ENSG00000200084, ENSG00000203321, ENSG00000203441, ENSG00000203497, ENSG00000203546, ENSG00000203709, ENSG00000204060, ENSG00000204685, ENSG00000205534, ENSG00000205794,
ENSG00000206120, ENSG00000206417, ENSG00000212127, ENSG00000213204, ENSG00000213888, ENSG00000213904, ENSG00000214347, ENSG00000214559, ENSG00000215067, ENSG00000215464, ENSG00000215790, ENSG00000215838, ENSG00000215878, ENSG00000216331, ENSG00000217801, ENSG00000220804, ENSG00000221031, ENSG00000221990, ENSG00000223475, ENSG00000223508, ENSG00000223635, ENSG00000223653, ENSG00000223725, ENSG00000223734, ENSG00000223745,
ENSG00000223791, ENSG00000223797, ENSG00000223799, ENSG00000223804, ENSG00000223935, ENSG00000224032, ENSG00000224043, ENSG00000224128, ENSG00000224157, ENSG00000224311, ENSG00000224358, ENSG00000224418, ENSG00000224441, ENSG00000224467, ENSG00000224505, ENSG00000224616, ENSG00000224647, ENSG00000225138, ENSG00000225173, ENSG00000225205, ENSG00000225264, ENSG00000225398, ENSG00000225407, ENSG00000225422, ENSG00000225446,
ENSG00000225513, ENSG00000225675, ENSG00000225806, ENSG00000225850, ENSG00000225979, ENSG00000225981, ENSG00000226067, ENSG00000226200, ENSG00000226386, ENSG00000226419, ENSG00000226803, ENSG00000226853, ENSG00000226864, ENSG00000226886, ENSG00000227262, ENSG00000227398, ENSG00000227492, ENSG00000227540, ENSG00000227543, ENSG00000227766, ENSG00000227775, ENSG00000227803, ENSG00000227910, ENSG00000227946, ENSG00000228043,
ENSG00000228201, ENSG00000228265, ENSG00000228274, ENSG00000228288, ENSG00000228293, ENSG00000228327, ENSG00000228350, ENSG00000228393, ENSG00000228485, ENSG00000228624, ENSG00000228737, ENSG00000228782, ENSG00000228801, ENSG00000228956, ENSG00000229273, ENSG00000229388, ENSG00000229539, ENSG00000229582, ENSG00000229666, ENSG00000229715, ENSG00000229766, ENSG00000229862, ENSG00000229931, ENSG00000229947, ENSG00000230021,
ENSG00000230084, ENSG00000230091, ENSG00000230185, ENSG00000230337, ENSG00000230521, ENSG00000230530, ENSG00000230555, ENSG00000230641, ENSG00000230658, ENSG00000230955, ENSG00000231154, ENSG00000231188, ENSG00000231294, ENSG00000231304, ENSG00000231441, ENSG00000231566, ENSG00000231770, ENSG00000231840, ENSG00000232065, ENSG00000232098, ENSG00000232104, ENSG00000232504, ENSG00000232912, ENSG00000233058, ENSG00000233108,
ENSG00000233170, ENSG00000233203, ENSG00000233246, ENSG00000233396, ENSG00000233483, ENSG00000233509, ENSG00000233639, ENSG00000233797, ENSG00000233937, ENSG00000234336, ENSG00000234509, ENSG00000234636, ENSG00000234699, ENSG00000234816, ENSG00000235042, ENSG00000235058, ENSG00000235214, ENSG00000235354, ENSG00000235636, ENSG00000235790, ENSG00000236008, ENSG00000236021, ENSG00000236153, ENSG00000236200, ENSG00000236269,
ENSG00000236333, ENSG00000236519, ENSG00000236617, ENSG00000236677, ENSG00000237004, ENSG00000237021, ENSG00000237054, ENSG00000237276, ENSG00000237436, ENSG00000237753, ENSG00000237854, ENSG00000237945, ENSG00000238058, ENSG00000238287, ENSG00000238290, ENSG00000239911, ENSG00000239969, ENSG00000239985, ENSG00000240050, ENSG00000240063, ENSG00000240429, ENSG00000240524, ENSG00000240790, ENSG00000242073, ENSG00000242242,
ENSG00000242337, ENSG00000243024, ENSG00000243501, ENSG00000244036, ENSG00000244513, ENSG00000244560, ENSG00000244573, ENSG00000244627, ENSG00000244879, ENSG00000245059, ENSG00000245281, ENSG00000245322, ENSG00000245552, ENSG00000245694, ENSG00000245768, ENSG00000245904, ENSG00000245910, ENSG00000245958, ENSG00000246250, ENSG00000246263, ENSG00000246560, ENSG00000246596, ENSG00000246889, ENSG00000247199, ENSG00000247324,
ENSG00000247735, ENSG00000248092, ENSG00000248121, ENSG00000248503, ENSG00000248668, ENSG00000248925, ENSG00000249085, ENSG00000249141, ENSG00000249240, ENSG00000249249, ENSG00000249494, ENSG00000249572, ENSG00000249650, ENSG00000249673, ENSG00000249679, ENSG00000249738, ENSG00000249741, ENSG00000249898, ENSG00000250061, ENSG00000250222, ENSG00000250299, ENSG00000250622, ENSG00000250644, ENSG00000250666, ENSG00000250692,
ENSG00000251015, ENSG00000251131, ENSG00000251396, ENSG00000251445, ENSG00000252211, ENSG00000253133, ENSG00000253320, ENSG00000253390, ENSG00000253549, ENSG00000253582, ENSG00000253603, ENSG00000253618, ENSG00000253695, ENSG00000253720, ENSG00000254333, ENSG00000254483, ENSG00000254635, ENSG00000254678, ENSG00000254692, ENSG00000254732, ENSG00000254762, ENSG00000254779, ENSG00000254791, ENSG00000254854, ENSG00000254929,
ENSG00000254979, ENSG00000255073, ENSG00000255104, ENSG00000255121, ENSG00000255139, ENSG00000255145, ENSG00000255198, ENSG00000255234, ENSG00000255236, ENSG00000255254, ENSG00000255292, ENSG00000255339, ENSG00000255432, ENSG00000255439, ENSG00000255507, ENSG00000255508, ENSG00000255513, ENSG00000255517, ENSG00000255568, ENSG00000255663, ENSG00000255835, ENSG00000255872, ENSG00000256028, ENSG00000256030, ENSG00000256073,
ENSG00000256100, ENSG00000256206, ENSG00000256248, ENSG00000256377, ENSG00000256407, ENSG00000256500, ENSG00000256566, ENSG00000256591, ENSG00000256594, ENSG00000256632, ENSG00000256646, ENSG00000256742, ENSG00000256825, ENSG00000256861, ENSG00000256950, ENSG00000256966, ENSG00000257052, ENSG00000257135, ENSG00000257155, ENSG00000257252, ENSG00000257303, ENSG00000257327, ENSG00000257433, ENSG00000257489, ENSG00000257599,
ENSG00000257622, ENSG00000257718, ENSG00000257800, ENSG00000257921, ENSG00000258017, ENSG00000258048, ENSG00000258101, ENSG00000258186, ENSG00000258256, ENSG00000258311, ENSG00000258325, ENSG00000258384, ENSG00000258457, ENSG00000258539, ENSG00000258568, ENSG00000258633, ENSG00000258655, ENSG00000258674, ENSG00000258677, ENSG00000258704, ENSG00000258728, ENSG00000258777, ENSG00000258790, ENSG00000258881, ENSG00000258924,
ENSG00000258957, ENSG00000258982, ENSG00000258999, ENSG00000259053, ENSG00000259060, ENSG00000259066, ENSG00000259115, ENSG00000259132, ENSG00000259164, ENSG00000259171, ENSG00000259251, ENSG00000259316, ENSG00000259319, ENSG00000259349, ENSG00000259424, ENSG00000259467, ENSG00000259522, ENSG00000259577, ENSG00000259595, ENSG00000259685, ENSG00000259700, ENSG00000259784, ENSG00000259788, ENSG00000259826, ENSG00000259843,
ENSG00000259867, ENSG00000259943, ENSG00000259984, ENSG00000260000, ENSG00000260007, ENSG00000260018, ENSG00000260081, ENSG00000260093, ENSG00000260101, ENSG00000260148, ENSG00000260170, ENSG00000260213, ENSG00000260219, ENSG00000260233, ENSG00000260281, ENSG00000260285, ENSG00000260342, ENSG00000260352, ENSG00000260404, ENSG00000260475, ENSG00000260493, ENSG00000260519, ENSG00000260526, ENSG00000260537, ENSG00000260565,
ENSG00000260572, ENSG00000260584, ENSG00000260657, ENSG00000260669, ENSG00000260714, ENSG00000260729, ENSG00000260735, ENSG00000260742, ENSG00000260774, ENSG00000260778, ENSG00000260806, ENSG00000260927, ENSG00000260992, ENSG00000261067, ENSG00000261071, ENSG00000261202, ENSG00000261220, ENSG00000261242, ENSG00000261420, ENSG00000261423, ENSG00000261431, ENSG00000261485, ENSG00000261553, ENSG00000261575, ENSG00000261717,
ENSG00000261727, ENSG00000261832, ENSG00000261884, ENSG00000261886, ENSG00000262099, ENSG00000262304, ENSG00000262481, ENSG00000262583, ENSG00000262633, ENSG00000262660, ENSG00000262728, ENSG00000262879, ENSG00000263020, ENSG00000263063, ENSG00000263212, ENSG00000263307, ENSG00000263620, ENSG00000263627, ENSG00000263809, ENSG00000263884, ENSG00000263917, ENSG00000263934, ENSG00000263963, ENSG00000264070, ENSG00000264187,
ENSG00000264538, ENSG00000264545, ENSG00000264575, ENSG00000264920, ENSG00000265008, ENSG00000265028, ENSG00000265257, ENSG00000265451, ENSG00000265818, ENSG00000265888, ENSG00000266036, ENSG00000266302, ENSG00000266441, ENSG00000266473, ENSG00000266824, ENSG00000266904, ENSG00000266929, ENSG00000266950, ENSG00000266969, ENSG00000267001, ENSG00000267059, ENSG00000267121, ENSG00000267140, ENSG00000267228, ENSG00000267261,
ENSG00000267278, ENSG00000267282, ENSG00000267321, ENSG00000267334, ENSG00000267340, ENSG00000267416, ENSG00000267422, ENSG00000267475, ENSG00000267477, ENSG00000267519, ENSG00000267552, ENSG00000267581, ENSG00000267598, ENSG00000267642, ENSG00000267676, ENSG00000267740, ENSG00000267750, ENSG00000267751, ENSG00000267852, ENSG00000267858, ENSG00000267986, ENSG00000268061, ENSG00000268107, ENSG00000268133, ENSG00000268173,
ENSG00000268230, ENSG00000268364, ENSG00000268400, ENSG00000268643, ENSG00000268750, ENSG00000268784, ENSG00000268790, ENSG00000268858, ENSG00000269026, ENSG00000269038, ENSG00000269054, ENSG00000269139, ENSG00000269303, ENSG00000269307, ENSG00000269388, ENSG00000269476, ENSG00000269590, ENSG00000269800, ENSG00000269859, ENSG00000269921, ENSG00000269961, ENSG00000270024, ENSG00000270136, ENSG00000270177, ENSG00000270316,
ENSG00000270344, ENSG00000270419, ENSG00000270591, ENSG00000270604, ENSG00000270607, ENSG00000270673, ENSG00000270761, ENSG00000271040, ENSG00000271099, ENSG00000271335, ENSG00000271380, ENSG00000271576, ENSG00000271581, ENSG00000271714, ENSG00000271784, ENSG00000271853, ENSG00000271855, ENSG00000271888, ENSG00000271991, ENSG00000272057, ENSG00000272081, ENSG00000272086, ENSG00000272104, ENSG00000272146, ENSG00000272162,
ENSG00000272172, ENSG00000272195, ENSG00000272205, ENSG00000272269, ENSG00000272273, ENSG00000272410, ENSG00000272459, ENSG00000272502, ENSG00000272524, ENSG00000272525, ENSG00000272556, ENSG00000272562, ENSG00000272617, ENSG00000272645, ENSG00000272647, ENSG00000272657, ENSG00000272662, ENSG00000272663, ENSG00000272677, ENSG00000272721, ENSG00000272741, ENSG00000272752, ENSG00000272772, ENSG00000272822, ENSG00000272853,
ENSG00000272869, ENSG00000272888, ENSG00000272894, ENSG00000272916, ENSG00000272921, ENSG00000272931, ENSG00000272933, ENSG00000272969, ENSG00000272980, ENSG00000272994, ENSG00000273015, ENSG00000273062, ENSG00000273084, ENSG00000273106, ENSG00000273129, ENSG00000273154, ENSG00000273155, ENSG00000273184, ENSG00000273217, ENSG00000273249, ENSG00000273270, ENSG00000273340, ENSG00000273341, ENSG00000273345, ENSG00000273432,
ENSG00000273472, ENSG00000273571, ENSG00000273596, ENSG00000273674, ENSG00000273734, ENSG00000273961, ENSG00000274086, ENSG00000274259, ENSG00000274430, ENSG00000274605, ENSG00000274874, ENSG00000274922, ENSG00000275198, ENSG00000275294, ENSG00000275468, ENSG00000275559, ENSG00000275613, ENSG00000275646, ENSG00000275674, ENSG00000276087, ENSG00000276089, ENSG00000276116, ENSG00000276141, ENSG00000276302, ENSG00000276784,
ENSG00000276805, ENSG00000276958, ENSG00000277072, ENSG00000277108, ENSG00000277142, ENSG00000277460, ENSG00000277524, ENSG00000277599, ENSG00000277602, ENSG00000277782, ENSG00000277830, ENSG00000278013, ENSG00000278050, ENSG00000278144, ENSG00000278773, ENSG00000278822, ENSG00000278922, ENSG00000278952, ENSG00000278982, ENSG00000279048, ENSG00000279075, ENSG00000279140, ENSG00000279198, ENSG00000279212, ENSG00000279227,
ENSG00000279257, ENSG00000279259, ENSG00000279283, ENSG00000279306, ENSG00000279329, ENSG00000279369, ENSG00000279407, ENSG00000279422, ENSG00000279491, ENSG00000279539, ENSG00000279584, ENSG00000279602, ENSG00000279613, ENSG00000279641, ENSG00000279673, ENSG00000279691, ENSG00000279799, ENSG00000279840, ENSG00000279865, ENSG00000279879, ENSG00000279901, ENSG00000280040, ENSG00000280046, ENSG00000280129, ENSG00000280161,
ENSG00000280186, ENSG00000280187, ENSG00000280233, ENSG00000280277, ENSG00000280303, ENSG00000280331, ENSG00000280367, ENSG00000280406, ENSG00000280417, ENSG00000280426, ENSG00000280440, ENSG00000280530, ENSG00000280607, ENSG00000280671, ENSG00000280717, ENSG00000280734, ENSG00000280987, ENSG00000281010, ENSG00000281311, ENSG00000281348, ENSG00000281501, ENSG00000281741, ENSG00000282278, ENSG00000282527, ENSG00000282682,
ENSG00000282827, ENSG00000282836, ENSG00000282840, ENSG00000282988, ENSG00000282996, ENSG00000283143, ENSG00000283208, ENSG00000283224, ENSG00000283321, ENSG00000283332, ENSG00000283352, ENSG00000283549, ENSG00000283563, ENSG00000283580, ENSG00000283590, ENSG00000283635, ENTPD1-AS1, ENTPD3-AS1, ENTPD4, ENTPD5, ENTPD6, ENTPD7, ENTR1, ENTREP3, ENY2,
EOGT, EOLA1, EOLA1-DT, EOLA2, EOLA2-DT, EP300, EP300-AS1, EP400P1, EPAS1, EPB41, EPB41L2, EPB41L4B, EPB41L5, EPC1, EPC1-AS1, EPC2, EPCIP-AS1, EPDR1, EPG5, EPHX1, EPM2A, EPM2A-DT, EPM2AIP1, EPN1, EPRS1,
EPS15L1, EPS8, ERAL1, ERAP1, ERBB2, ERBIN, ERC1, ERCC1, ERCC2, ERCC3, ERCC4, ERCC5, ERCC6L2, ERCC6L2-AS1, ERCC8, ERF, ERG28, ERGIC3, ERH, ERI1, ERI2, ERI3, ERICH5, ERICH6, ERICH6-AS1,
ERLEC1, ERLIN2, ERMAP, ERMARD, ERMP1, ERN1, ERO1A, ERO1B, ERP29, ERP44, ERRFI1, ERV3-1, ERVK3-1, ESCO2, ESD, ESF1, ESPL1, ESR2, ESRRA, ESS2, ESYT1, ESYT2, ETAA1, ETF1, ETFA,
ETFDH, ETFRF1, ETHE1, ETNK1, ETNK1-DT, ETS1, ETV2, ETV3, ETV4, ETV5, ETV6, EVA1C, EVI5, EVI5L, EWSR1, EXD1, EXD2, EXD3, EXO5, EXOC1, EXOC2, EXOC5, EXOC6, EXOC8, EXOG,
EXOSC1, EXOSC10, EXOSC2, EXOSC3, EXOSC4, EXOSC5, EXOSC6, EXOSC7, EXOSC8, EXOSC9, EXT2, EXTL2, EXTL3-AS1, EYA3, EYA4, EZH1, EZH2, EZR, F12, F2R, F3, F8, FAABTP, FAAP100, FAAP20,
FABP5P3, FADS1, FADS2, FADS3, FAF1, FAF2, FAH, FAHD1, FAHD2A, FAIM, FAM107B, FAM110A, FAM111A, FAM111A-DT, FAM111B, FAM114A2, FAM117A, FAM117B, FAM120A, FAM120AOS, FAM120B, FAM120C, FAM131B, FAM131B-AS2, FAM133B,
FAM135A, FAM135A-AS1, FAM13A, FAM13B, FAM149B1, FAM151B, FAM151B-DT, FAM156A, FAM161A, FAM161B, FAM162A, FAM168A, FAM168B, FAM169A, FAM171A2, FAM174A, FAM174A-DT, FAM174C, FAM184A, FAM193A, FAM193B, FAM199X, FAM204A, FAM20B, FAM216A,
FAM217B, FAM219A, FAM219B, FAM21EP, FAM220A, FAM221A, FAM221B, FAM222A, FAM222B, FAM227A, FAM227B, FAM228B, FAM229B, FAM234A, FAM234B, FAM241A, FAM32A, FAM3A, FAM3C, FAM43A, FAM47E, FAM50A, FAM53A, FAM53B, FAM76A,
FAM76B, FAM78A, FAM78B, FAM81A, FAM86B3P, FAM86C1P, FAM86DP, FAM86EP, FAM86GP, FAM86HP, FAM86JP, FAM86KP, FAM88B, FAM89B, FAM8A1, FAM91A1, FAN1, FANCA, FANCB, FANCE, FANCG, FANCI, FANCM, FANK1, FAR1,
FARP1, FARS2, FARSA, FAS, FASN, FASTK, FASTKD1, FASTKD2, FASTKD3, FASTKD4, FASTKD5, FAU, FBF1, FBH1, FBL, FBLN7, FBN1, FBN1-DT, FBRS, FBRSL1, FBXL12, FBXL13, FBXL14, FBXL15, FBXL17,
FBXL18, FBXL19, FBXL19-AS1, FBXL20, FBXL3, FBXL4, FBXL5, FBXL6, FBXL8, FBXL9P, FBXO10, FBXO11, FBXO15, FBXO21, FBXO22, FBXO24, FBXO28, FBXO31, FBXO33, FBXO34, FBXO34-AS1, FBXO36, FBXO38, FBXO41, FBXO42,
FBXO45, FBXO46, FBXO48, FBXO5, FBXO6, FBXO7, FBXO8, FBXO9, FBXW11, FBXW2, FBXW5, FBXW7, FBXW8, FBXW9, FCF1, FCHO1, FCHO2, FCHSD2, FCSK, FDFT1, FDXACB1, FDXR, FEM1B, FEN1, FER,
FERMT2, FERRY3, FES, FGD5-AS1, FGD6, FGF13, FGF14-AS2, FGF14-IT1, FGF9, FGFR1, FGFR1OP2, FH, FHL1P1, FHL3, FHOD1, FHOD3, FIBP, FICD, FIGNL1, FILIP1L, FIP1L1, FIS1, FITM2, FIZ1, FJX1,
FKBP10, FKBP11, FKBP14, FKBP15, FKBP2, FKBP3, FKBP4, FKRP, FKTN, FKTN-AS1, FLCN, FLI1, FLII, FLJ30679, FLJ38576, FLNA, FLNC-AS1, FLOT1, FLOT2, FLT3, FLT3LG, FLVCR1, FLVCR1-DT, FLYWCH1, FLYWCH2,
FMC1, FMC1-LUC7L2, FMN2, FMNL1, FMNL2, FMNL3, FMO5, FMR1, FMR1-AS1, FN3KRP, FNDC3A, FNDC3B, FNIP1, FNTA, FNTB, FO704657.1, FOCAD-AS1, FOS, FOSB, FOSL1, FOSL2, FOXA1, FOXD1, FOXJ2, FOXJ3,
FOXK2, FOXM1, FOXN2, FOXN3, FOXN3-AS1, FOXO3, FOXP1, FOXP2, FOXP4, FOXP4-AS1, FOXRED1, FOXRED2, FPGS, FRA10AC1, FRAT1, FRAT2, FRG1, FRG1-DT, FRG1CP, FRG1HP, FRMD4B, FRMD6, FRMD8, FRMPD1, FRS2,
FRS3, FRY, FRYL, FSAF1, FSCN1, FSIP1, FST, FSTL3, FTCDNL1, FTH1, FTO, FTSJ1, FTSJ3, FUBP3, FUNDC2, FUOM, FURIN, FUS, FUT8, FUZ, FXN, FXR1, FXR2, FYN, FYRD1,
FYTTD1, FZD1, FZD2, FZD3, FZD5, FZD6, FZD7, FZD8, FZD9, FZR1, G2E3, G3BP1, G3BP2, G6PC3, G6PD, GAA, GAB1, GABARAP, GABARAPL1, GABARAPL2, GABPA, GABPB1, GABPB2, GAD1, GADD45B,
GADD45G, GALC, GALE, GALK1, GALK2, GALNS, GALNT1, GALNT10, GALNT2, GALNT3, GALNT4, GALNT6, GALNT7-DT, GALT, GAN, GANC, GAPDH, GAPVD1, GAREM1, GARIN5A, GARNL3, GARRE1, GARS1, GART, GAS5,
GAS7, GATA3, GATA3-AS1, GATA6, GATA6-AS1, GATAD2A, GATAD2B, GATB, GATC, GATD1, GATD1-DT, GATM, GBA1, GBA1LP, GBA2, GBF1, GCA, GCAT, GCC1, GCC2, GCC2-AS1, GCDH, GCFC2, GCH1, GCLC,
GCLM, GCN1, GCSH, GDAP1, GDF15, GDF5, GDF9, GDI2, GDPD5, GDPGP1, GEMIN2, GEMIN4, GEMIN5, GEMIN6, GEMIN7, GEN1, GET1, GET3, GET4, GFER, GFI1B, GFM1, GFM2, GFOD1, GFOD2,
GFOD3P, GFPT1, GFUS, GGA1, GGA2, GGA3, GGCT, GGCTP1, GGCX, GGH, GGNBP2, GGPS1, GHITM, GHR, GID4, GID8, GIGYF2, GIHCG, GIN1, GINS1, GINS2, GINS3, GINS4, GIPC1, GIPC2,
GIT1, GIT2, GJA3, GKAP1, GLA, GLB1, GLB1L, GLCCI1, GLCE, GLE1, GLI1, GLI3, GLI4, GLIPR1L2, GLMN, GLO1, GLOD4, GLRX2, GLRX3, GLRX5, GLS, GLT8D1, GLT8D2, GLTP, GLUD1,
GLUD1P2, GLUD1P3, GLUL, GLYCTK, GLYR1, GMCL1, GMDS-DT, GMEB1, GMEB2, GMFB, GMFG, GMNC, GMNN, GMPPA, GMPPB, GMPR2, GNA13, GNAI1, GNAI2, GNAI3, GNAQ, GNAS, GNAT2, GNB1, GNB1-DT,
GNB1L, GNB2, GNB4, GNB5, GNE, GNG10, GNG7, GNL1, GNL2, GNL3, GNPAT, GNPDA2, GNPTAB, GNPTG, GNRHR2, GOLGA1, GOLGA3, GOLGA4, GOLGA5, GOLGA7, GOLGA8B, GOLGB1, GOLIM4, GOLM2, GOLPH3L,
GOLT1B, GON7, GOPC, GORAB-AS1, GORASP1, GORASP2, GOSR1, GOSR2, GOT1, GOT1-DT, GOT2, GPAA1, GPALPP1, GPAM, GPANK1, GPAT3, GPAT4, GPATCH11, GPATCH2, GPATCH2L, GPATCH3, GPATCH4, GPATCH8, GPBP1L1, GPCPD1,
GPD1L, GPD2, GPHN, GPHRA, GPHRB, GPKOW, GPLD1, GPN1, GPN2, GPN3, GPR107, GPR108, GPR137, GPR137B, GPR137C, GPR153, GPR155, GPR157, GPR160, GPR176, GPR176-DT, GPR180, GPR19, GPR199P, GPR3,
GPR35, GPR85, GPR89P, GPRASP3, GPRC5C, GPS1, GPS2, GPSM2, GPSM3, GPT2, GPX4, GRAMD1A, GRAMD1C, GRAMD2B, GRB10, GRB2, GREM1, GRHL1, GRHPR, GRID1, GRINA, GRIPAP1, GRK3, GRK3-AS1, GRK4,
GRK5, GRK6, GRPEL1, GRPEL2, GRSF1, GRWD1, GSAP, GSDMD, GSE1, GSEC, GSK3A, GSK3B, GSK3B-DT, GSKIP, GSPT1, GSR, GSS, GSTA4, GSTCD, GSTM1, GSTO1, GSTO2, GSTP1, GSTZ1, GTF2A2,
GTF2B, GTF2E1, GTF2E2, GTF2F1, GTF2F2, GTF2H1, GTF2H3, GTF2H4, GTF2H5, GTF2I, GTF2IP12, GTF2IRD1P1, GTF3C1, GTF3C2, GTF3C2-AS2, GTF3C3, GTF3C5, GTF3C6, GTPBP1, GTPBP2, GTPBP3, GTPBP4, GTPBP6, GTPBP8, GUCD1,
GUF1, GUK1, GUSB, GUSBP1, GUSBP11, GUSBP2, GUSBP5, GVQW3, GXYLT1, GYG1, GZF1, H1-2, H1-4, H2AC10P, H2AC11, H2AC12, H2AC13, H2AC14, H2AC15, H2AC16, H2AC17, H2AC20, H2AC21, H2AC4, H2AC6,
H2AC7, H2AC8, H2AJ, H2AZ1, H2AZ2, H2AZ2-DT, H2BC10, H2BC11, H2BC12, H2BC13, H2BC14, H2BC15, H2BC16P, H2BC17, H2BC18, H2BC21, H2BC3, H2BC4, H2BC6, H2BC7, H2BC8, H3-3A, H3-3B, H3C1, H3C12,
H3C8, H3C9P, H4C1, H4C13, H4C16, H4C2, H4C4, H4C5, H4C8, HABP4, HACD1, HACD3, HACE1, HADH, HADHA, HADHB, HAGH, HAPLN1, HAPSTR1, HAR1B, HARBI1, HARS1, HARS2, HASPIN, HAT1,
HAUS2, HAUS4, HAUS5, HAUS5-DT, HAUS8, HAX1, HBP1, HBS1L, HCCS, HCCS-DT, HCFC1, HCFC1R1, HCFC2, HCG18, HDAC1, HDAC10, HDAC11, HDAC11-AS1, HDAC2, HDAC4, HDAC4-AS1, HDAC5, HDAC7, HDAC8, HDDC3,
HDGF, HDGFL2, HDGFL3, HDHD2, HDHD3, HDIP1, HDLBP, HEATR1, HEATR5A, HEATR5A-DT, HEATR5B, HEATR6, HEBP1, HECA, HECTD1, HECTD2, HECTD3, HECTD4, HECW1, HECW2, HELLS, HELQ, HEMK2, HENMT1, HERC1,
HERC2P2, HERC3, HERC4, HERC6, HERPUD1, HERPUD2, HERPUD2-AS1, HES6, HEXA, HEXA-AS1, HEXD, HEXIM1, HEXIM2, HEY1, HEY2, HEY2-AS1, HFM1, HGH1, HGS, HIBADH, HIBCH, HIF1A-AS3, HIF1AN, HIGD2A, HIGD2B,
HIKESHI, HILPDA, HILPDA-AS1, HINFP, HINT2, HINT3, HIP1, HIPK1, HIPK1-AS1, HIPK2, HIPK3, HIRA, HIRIP3, HIST1H3C, HIST2H2AA3, HIST2H2AA4, HIVEP1, HIVEP2, HJURP, HK1, HK2, HK2-DT, HLA-B, HLA-DMA, HLA-DQB1,
HLA-E, HLA-F, HLA-F-AS1, HLCS, HLCS-AS1, HLF, HLTF, HLX, HLX-AS1, HM13, HMBOX1, HMBS, HMCES, HMG20A, HMG20B, HMGA1, HMGA2-AS1, HMGB1, HMGB2, HMGB3, HMGB3P22, HMGCL, HMGCR, HMGCS1, HMGN1,
HMGN2, HMGN3-AS1, HMGN4, HMGXB3, HMGXB4, HMMR, HMOX1, HMOX2, HNF4G, HNRNPA0, HNRNPA1, HNRNPA2B1, HNRNPAB, HNRNPC, HNRNPD, HNRNPDL, HNRNPF, HNRNPH1, HNRNPH2, HNRNPH3, HNRNPK, HNRNPL, HNRNPLL, HNRNPM, HNRNPR,
HNRNPU, HNRNPUL1, HNRNPUL2, HNRNPUL2-BSCL2, HOMER1, HOMER2, HOMEZ, HOOK2, HOOK3, HOXA10, HOXA10-AS, HOXA11-AS, HOXA6, HOXA7, HOXB-AS1, HOXB2, HOXC4, HP1BP3, HPCAL1, HPF1, HPS1, HPS3, HPS4, HPS5, HPS6,
HR, HRAS, HROB, HS1BP3, HS2ST1, HS3ST1, HS3ST4, HSBP1, HSCB, HSD17B12, HSD17B4, HSD17B8, HSDL1, HSDL2, HSF1, HSF2, HSF2BP, HSP90AA1, HSP90AB1, HSP90B1, HSPA14, HSPA1L, HSPA2, HSPA2-AS1, HSPA4,
HSPA5-DT, HSPA6, HSPA8, HSPA9, HSPB1, HSPB6, HSPB9, HSPBAP1, HSPBP1, HSPD1, HSPE1, HSPE1-MOB4, HSPG2, HSPH1, HTATIP2, HTATSF1, HTD2, HTR7, HTR7P1, HTRA2, HTT, HTT-AS, HUS1, HYAL2, HYAL3,
HYCC1, HYCC2, HYI, HYI-AS1, HYKK, HYLS1, HYOU1, HYPK, IAH1, IARS1, IBA57, IBA57-DT, IBTK, ICA1L, ICE1, ICE2, ICMT, ICMT-DT, ID2, ID2-AS1, ID3, IDE, IDH1, IDH1-AS1, IDH2,
IDH3B, IDH3G, IDI1, IDNK, IDS, IDUA, IER2, IER3IP1, IFFO2, IFI27L1, IFI30, IFI6, IFIH1, IFNAR1, IFNAR2, IFNGR2, IFRD1, IFRD2, IFT122, IFT140, IFT172, IFT20, IFT22, IFT25, IFT27,
IFT38, IFT43, IFT46, IFT52, IFT56, IFT70A, IFT74, IFT74-AS1, IFT80, IFT88, IFTAP, IGF1R, IGF2BP2, IGFBP4, IGFLR1, IGHD7-27, IGHJ1, IGHJ1P, IGHMBP2, IK, IKBIP, IKBKB, IKBKB-DT, IKBKG, IKZF1,
IKZF2, IKZF3, IKZF4, IKZF5, IL10RB, IL12A, IL12A-AS1, IL12B, IL15, IL15RA, IL17D, IL17RA, IL18R1, IL1RN, IL21R, IL23A, IL27RA, IL4I1, IL5, IL5RA, IL6R, IL6ST, IL6ST-DT, IL7, ILDR2,
ILF2, ILF3, ILF3-DT, ILK, ILKAP, ILRUN-AS1, IMMP1L, IMMP2L, IMMT, IMP3, IMP4, IMPA1, IMPA2, IMPDH2, INAFM1, INAFM2, INAVA, INCA1, INF2, ING1, ING2, ING2-DT, ING3, ING5, INGX,
INIP, INKA1, INKA2, INO80, INO80B, INO80B-WBP1, INO80C, INO80D, INO80E, INPP1, INPP5A, INPP5D, INPP5E, INPP5F, INPP5K, INPPL1, INSIG1, INSIG1-DT, INSR, INTS1, INTS10, INTS11, INTS12, INTS13, INTS14,
INTS15, INTS2, INTS3, INTS4, INTS5, INTS6, INTS6-AS1, INTS7, INTS8, INTS9, INVS, IP6K1, IP6K2, IPMK, IPO11, IPO13, IPO4, IPO5, IPO7, IPO8, IPO9, IPO9-AS1, IPPK, IQCB1, IQCC,
IQCE, IQCH, IQCK, IQGAP1, IQGAP2, IRAG1-AS1, IRAK1, IRAK3, IREB2, IRF1, IRF2, IRF2-DT, IRF2BP2, IRF2BPL, IRF3, IRF7, IRF8, IRGQ, IRS2, IRX5, ISCA1, ISCA2, ISG15, ISG20, ISG20L2,
ISM1, ISOC1, ISOC2, IST1, ISY1, ISY1-RAB43, ITCH, ITFG1, ITFG2, ITFG2-AS1, ITGA4, ITGA5, ITGA7, ITGAE, ITGB1, ITGB1-DT, ITGB1BP1, ITGB2, ITGB3BP, ITGB8, ITGB8-AS1, ITK, ITM2B, ITPA, ITPK1,
ITPKA, ITPKB, ITPKC, ITPR1-DT, ITPR2, ITPR3, ITPRID2, ITPRIP, ITPRIPL1, ITSN2, IVD, IZUMO4, JADE1, JADE2, JAG1, JAGN1, JAK2, JAK3, JARID2, JARID2-AS1, JAZF1, JDP2, JKAMP, JMJD1C, JMJD1C-AS1,
JMJD4, JMJD6, JMJD8, JMY, JOSD1, JOSD2, JPT1, JPX, JRK, JRKL, JSRP1, JTB, JTB-DT, JUN, JUND, JUP, KANK1, KANK2, KANSL1, KANSL1-AS1, KANSL1L, KANSL2, KANSL3, KARS1, KAT14,
KAT2A, KAT2B, KAT6A, KAT6B, KAT7, KAT8, KATNA1, KATNAL1, KATNAL2, KATNB1, KATNBL1, KATNIP, KAZALD1, KAZALD1-DT, KBTBD11, KBTBD11-AS1, KBTBD11-OT1, KBTBD2, KBTBD3, KBTBD4, KBTBD6, KBTBD6-DT, KBTBD7, KBTBD8, KCMF1
